Gene set: 15735024-SuppTable2 (part 2 of 2)
Species: Homo sapiens
Database: Harmonizome dataset GeneSigDB Published Gene Signatures
Study: PMID:15735024
Link: http://genesigdb.org/genesigdb/signaturedetail.jsp?signatureId=15735024-SuppTable2
Set type: PubMedID
Association: gene-PubMedID associations by PubMedID of publication reporting gene signature
Measurement: association by data aggregation

Genes, continued:
NCOA3, SLC48A1, CTNNBL1, FLOT2, SF3B4, TCF20, SLC35A2, PUS3, MTUS1, TOB1, FSAF1, COX20, FAM3A, VPS13B, TRAPPC4, RAB11A, ARHGEF18, ZDHHC7, PHKG2, PABPN1, SMARCA5, CENPM, KIAA0232, TCEAL9, TIGD5,
GPR137, INTS14, CAPN1, DYNLT1, TTC39C, RCBTB1, HLA-DPB1, PSMD3, TELO2, CYTH1, MNAT1, CNOT9, SUGT1, BEX3, PUS7, MAPK1IP1L, FNDC3A, UBALD1, SKAP1, ZNF607, TMEM191A, TMUB2, ATF4, LRRC45, DLST,
NEDD8-MDP1, MRFAP1L1, ZNF703, MLF2, EXOSC4, ALDOA, CAV2, OSBPL7, MVD, APBB2, SLC27A4, MAP4K2, ITCH, MARVELD2, LSM1, DZANK1, PRMT9, NUDCD1, CASKIN2, FGFR1, JMJD8, ZNF319, ZDHHC6, PAXX, MOB4,
EPS8L2, HID1, RPUSD3, PHF13, FKBP2, POLR3F, ZNF687, WDR97, MAIP1, MKS1, NTAQ1, HLA-B, TTC13, NVL, EIF2B4, MTIF2, CANT1, DERL2, BCAP29, TPD52L2, ABHD11, TIA1, DUS1L, PARP10, CENPP,
LTA4H, ENSA, MVP, MFN1, DCAF11, PMVK, HGSNAT, SHQ1, KRTAP4-2, PARP1, GTF3C1, SAT2, BGLAP, RNFT1, HGH1, POGZ, BSDC1, ERO1A, DCTN6, SKP1, TRAPPC9, ATRAID, GABARAPL2, CSNK1G1, NSUN5,
CLEC7A, KNTC1, SKIL, TFAP2A, SRPK1, GRB7, GON4L, TOM1L2, RNF213, PPIP5K2, PGP, USP21, COASY, SLC5A6, ITPKB, ZNF418, ACSF2, H3C8, PMF1, SEC62, PAK4, PLPBP, NUP43, SUDS3, MTMR4,
EEF2, TRAF3, BABAM1, LRRC8D, NDUFAF3, ATP5F1D, ACBD5, SEPTIN3, ABCF1, TRIR, FCAR, VAPB, ZNF232, CDK2, ALAD, HEATR1, DHPS, APMAP, DYNC1LI2, CCDC174, ARFGEF2, IFT70A, CIT, RPL24, NR2F6,
VPS28, SUSD3, CBY1, AATF, SCAMP2, ARMCX5, NUFIP2, ZNF223, TCAP, LAMB2, MIR1229, DOC2A, SLC25A22, CCND1, ERBB2, FAM50A, CLNS1A, NEDD8, KBTBD7, FBXO28, DCP1A, TIMM17B, ZNF304, ARHGAP30, MAGEA12,
GNPNAT1, CCDC28A, MTCL2, EMP2, PAF1, PSEN1, MIDEAS, RUFY1, LAMTOR1, PIGS, JOSD1, PSMB3, ADD1, SNRPB2, KLC1, MYDGF, HIGD1A, RFXANK, DKC1, B4GALT5, TMEM79, PSME3IP1, MTRR, NTHL1, RDH10,
TGIF2, TAF8, PPP2R5A, SIN3A, MAZ, VCP, PGPEP1, GAS2L1, REM2, RFC5, RAD9A, MEF2A, HLA-DMB, ZNF264, CACUL1, OXA1L, LEO1, SNORA44, TMEM260, RB1, USP32, RBM10, CELF6, P4HA1, CKB,
PPP2CA, GGA3, ZNF174, SOX10, MVB12A, DDX49, CARS2, TSPO, TSNAX, PKP3, CLTC, NFS1, GALNT10, ST13, PIP5K1C, ZNF410, PYCR2, IMPA1, SPHAR, RAB29, B3GALNT2, R3HCC1, IRF7, GBP3, ATP5MJ,
DDX59, SEC61G, CCT5, CTDNEP1, ZNF746, SRSF1, NDUFV1, TAF4, IFI16, PTEN, WIPF2, SFMBT1, MCF2L, ZRANB1, ZMAT1, RPS25, MYG1, RNF34, L3MBTL3, SWAP70, ZC3H18, TXNDC16, NOP2, DCXR, SHANK2,
TMEM63C, RPS19BP1, OTUD6B, MICU2, CNN3, DHX58, ZNF500, ABHD14B, ADAT1, TRABD, SNORA72, TNFRSF10B, TAP2, STK38L, CNPY2, SFXN2, MPND, SLC39A1, DCAF13, IFIT1, PRP4K, CS, RPN1, SLC26A6, ZBTB24,
SNORA63, RPS21, KATNIP, C12orf43, PPDPF, DCP1B, RPL9P7, SNAPC5, GMCL1, ZNF558, HDAC1, RPAP2, OAS3, HBG2, PIP5K1A, ZBTB5, GGH, CLCN7, MAP7, KIAA1671, TSEN54, CGRRF1, ZNF146, POLR2F, RCBTB2,
SLC16A6, MLX, TEX14, RNF167, KLHL28, SUPV3L1, OR1A1, OSBPL9, CDC25A, CIAO3, LRRC59, RFNG, MSH6, CNP, URM1, GLCE, CDK10, MTREX, APIP, NME2, SPAG4, USP35, VCPIP1, SERF1A, CYBC1,
MCMBP, ORMDL2, SREBF1, PTP4A3, CNOT1, PRDX2, FAM174A, CHMP4B, SKIC2, CDK17, ZZEF1, GTPBP1, SETDB2, TUBE1, NUBP2, MTMR6, RPN2, TMEM214, TEAD1, RARS2, HAGHL, UQCRB, SNX7, MT1F, IL6ST,
SIGIRR, ZSCAN32, ELOA, KPNA3, ARL3, GATD1, TOP1MT, COPS5, ISCA2, LINC00467, CANX, LAPTM4B, GIMAP7, SLC30A6, GPX1P1, CFL1, WFS1, COMT, CDC50A, MRPS21, RASSF7, OGFR, GGPS1, PNKD, SCRIB,
SHC1, IFNA14, PHACTR4, NAA20, H2BC21, H2BC5, RALBP1, EGLN1, MTERF3, ATP13A2, SMAD2, PRDX5, SPECC1L, TUBG2, E2F4, MTMR2, TMED4, PRRC1, MEAF6, SLC50A1, SNX1, NIP7, COG8, PSME1, WTAP,
LRRC58, SMIM29, MIS18BP1, CCDC15, COQ8A, ATPSCKMT, SSR2, YY1AP1, RABIF, E2F5, SLC25A10, DDX50, TLK2, MSRB1, FHIT, OTUD7B, LNPEP, EBNA1BP2, PDS5A, ITFG1, PHF23, MED20, INO80E, ZNF785, RTRAF,
PSME4, TAOK2, DNAJC7, ARNT, GFM2, SUZ12, YTHDF3, VPS45, MARK2, AARS1, TNFRSF10C, XRN1, CDC7, DYNLL1, SDF2, RBM12, GDAP1, DNAJC19, BRMS1L, GRTP1, NOL9, H3C10, SMAD1, TNNI3K, INTS6,
GTF3A, MOSMO, BROX, GIMAP4, COQ3, ELOVL1, SQLE, C11orf58, KCTD6, NME3, CDK5RAP3, UQCC1, MBD4, GPATCH2, H2BC6, MAP1LC3B, FPGS, RDX, CAPNS1, LYPLAL1, ATPAF2, SPAG1, ZNF682, SLC35E1, UBE2A,
MAP4K5, LYPLA1, FBXL19, TCHP, RHPN1, CREB3L4, RHOBTB2, RIT1, SLC24A1, TTI1, RAB13, LEMD2, TMX2, SPARC, INTS8, DSP, NAGA, CLASP2, SF3A3, H1-2, MED30, AMMECR1L, MASP2, CLN3, CMPK2,
KCTD5, DCLRE1C, EI24, PLEKHH3, MRPL38, SNAPC1, MED21, TNPO2, PSMG3, NRM, XRCC6, PBXIP1, NF1, LLGL2, ALG1, CRYZ, PCK2, SLC7A1, C1orf198, RSF1, TAF9, CSE1L, NUP58, PSAP, ARPC3,
ZNF664, LRR1, MRPL30, DHX40, RARG, MRPS7, FBXO21, RRP7A, SMG1, MAN1B1, SUPT4H1, FBXO16, TMEM125, KRT34, TMBIM4, CHMP4C, UQCC2, ARFGAP2, NEK9, PSMB9, KIF2C, NT5C3B, JMJD6, CUL7, HOXB4,
EP300, RBBP4, PEX11B, ARMC1, MRPS27, NADK, BCL7C, EDRF1, GPAA1, CYB561, BFAR, NDUFA12, WDR26, KCTD13, LONRF1, DPP3, EPS15, CAPN9, COX4I1, PSMD12, TRMT5, ACACA, DPP7, BRD9, RHBDF2,
VPS37C, KDM4A, PRKCD, NOSTRIN, RNF187, GAPVD1, RBM17, NHERF1, BUD23, PPTC7, DYNC2I2, TMEM167B, GOLGA2, ORC2, NCOA6, HSD17B1, SMPDL3A, AHSA1, IRF9, SNX6, TCEAL4, KIR2DS4, TUSC2, COMMD2, MRPL15,
ELOB, ABCD1, TARS2, ZFP91, DEGS1, RSRC1, PPME1, HAT1, CSNK2A2, RPAIN, MICU3, IFNA1, NHSL1, RANGAP1, DNAJB11, LRRCC1, FAM76B, TMEM126B, NBR2, TOR3A, COQ8B, TAF5L, CASC3, SYT17, CRKL,
HTN3, PHF12, ESRP1, BANP, QARS, SYPL1, PHF11, NAT1, ESRRA, DORIP1, ASAH1, DENR, KATNA1, CHD1L, GDI1, WRAP53, PRPF39, SPCS1, SERBP1, CHMP7, UTP23, TRPC4AP, MRPL36, HSP90AA1, VWA8,
TMEM94, PHIP, MED16, DCTN5, GRINA, GOLGA7, DCAF5, ATF7, TOPORS, CA12, GSTM3, TERF1, GLMN, CCDC25, KDELR2, PDIA6, CLU, CLK2, DAG1, SLC25A20, AKT1, RBM23, FCHO2, SLC25A46, IDH3G,
TM7SF2, OAS1, LIG4, DAXX, ZNF85, TMEM176B, CWF19L2, SPTLC2, EBPL, TMEM184C, CCNC, GOLPH3L, POP5, GTF2E2, NKAP, GRHL1, GUK1, ENY2, BUD13, LMF1, ZNF639, MRPL46, SSU72, CPSF3, TRPT1,
MYO19, ATP5F1A, SP1, TRIB1, MCRS1, AP1G2, GP6, RNF13, SYNGR2, MOAP1, IFNA16, INTS4, WHR1B, PHF5A, CSN2, SNORA64, ATG5, RNF115, ZNF586, FCMR, BST2, PLCB3, GADD45GIP1, ABAT, RNF170,
IFNA17, PPM1D, IFRD2, NOL10, TBC1D24, EVI5, SRP72, MAGEA5P, POLE3, PAK2, ATP6V1C1, ALPP, HEATR3, NDUFAF4, SNORD22, RPS27A, H4C8, ZNFX1, ZNF625, HIP1R, RNF146, NOD2, JPT1, CBX4, ANO6,
THSD1, ZNF680, PISD, ZNF224, ZNF260, MAGEF1, ECI1, ORAI1, RSBN1, FBXO45, MRPL34, URB2, TRAPPC5, GLTP, MON1B, ZNF384, PRR13, UBE2N, ZFYVE28, RAB11FIP1, RPS6KB1, RAB11FIP4, VWA1, ATP6V0C, CHMP5,
DR1, ANKRD28, ATP5PB, NSMCE1, CTSA, TXNL4B, WDR82, DHTKD1, CEBPG, PFKFB4, FASTKD3, MKNK2, TGS1, KNSTRN, ELF1, EMD, REPS1, AGGF1, GBP5, BSCL2, NME6, DHX33, SCGB2A2, ADCY6, CDK2AP2,
NINJ1, ABHD14A, FCSK, SLC35A4, SLC30A5, SRCIN1, CD276, DPAGT1, DPP8, LZTR1, RPRD1B, USPL1, C17orf75, BCAR3, CDK7, DESI1, ANKRD22, CGGBP1, SMARCD2, JUP, PACS2, MTRES1, INIP, KRTAP4-3, OTUB1,
TRMT10C, SCGB1D2, IPO4, FBXL2, GPR137C, STRA13, PIK3C3, PIGH, CEP95, POLDIP2, DDX55, HTT, AGO2, DFFA, TBCC, STK3, METTL26, NBPF15, VPS4A, ABRACL, GAA, H2AC14, CDK5RAP1, MFAP3, KRT13,
CIAO2B, FAS, HMGA1, CD164, VDAC3, YIF1B, POLR3C, ARMCX3, MED9, ITGA6, CIPC, SLC35A3, POLD3, ACOX1, PPARD, SAV1, TPI1, SNRNP27, CHMP6, IFIT3, ODR4, GBP1, ZNF579, ZBTB7B, SRP54,
UBXN2B, PNN, NUDT14, FAM171A1, UBL4A, MXD3, CPSF6, IQCB1, ATP2A2, ZNF528, PITPNA, CHURC1, RPS15A, ALG3, SLC35E3, AKAP10, TMX1, RSAD1, NDUFA6, NCDN, MKRN1, IK, ZNF253, ERBB3, TMEM54,
CBLL1, MGST2, NF2, PCDHB4, RRS1, DDB1, GLB1, NUDT3, R3HDM4, ATP6V0B, MRPS17, TMEM219, UBE2V2, PDSS2, EARS2, H4C12, PRPSAP1, PYGO2, MEN1, TMEM208, SRP68, TUBD1, HDHD2, NACA4P, PXK,
ARFGEF3, ZNF217, IPO8, BBLN, ANKRD40, KLHL22, SLC71A1, PHF6, SLC10A3, ANKHD1-EIF4EBP3, RALY, ZNF227, RGMB, H2BC8, HOXC10, IGSF8, SACK1F, HLA-DRA, MUTYH, RPP40, KLRD1, DDX17, NSD2, H3-3B, CDKN3,
NIN, TRADD, IKBKB, FAM120A, YIF1A, BTN3A1, ITPRIPL2, GNG5, ACP6, PPP1R9B, TFG, AMDHD2, KLHL24, HCP5, NDUFB5, BPNT1, TRAM1, SMU1, VIRMA, CEP57, YBX1, SNORA21, PLXNA3, MANBAL, CCNL2,
ALAS1, TMC5, RGS11, PIGU, ANXA7, MTCL1, PAIP2, ZNF91, HECA, ZBTB43, MTARC2, SLC75A1, FXR1, DERL1, RAD21, DNAJA3, TOMM40L, MT1X, BCKDK, FMNL2, ADRM1, SNORA32, ISCU, MIR22HG, ZFYVE19,
CYB561A3, CASP8, TUBB, CDK11A, PRPF4, ADCK5, HPCAL1, KAT6A, KIR3DS1, CYSTM1, MIA3, HSF1, ABCE1, YRDC, NAA16, HSDL2, TNRC6A, PTPN23, LDLRAP1, KGD4, LAIR2, ARHGAP17, USP19, USP3, IRF3,
SMC4, NPDC1, USP38, PRCP, IQCK, ZNF823, SUCLA2, NCSTN, RFT1, C8orf58, XPO6, ADPRS, EIF3I, GNS, RBPMS, HOXC11, SET, PDE12, ARPP19, MAGEA3, BIN3, LXN, THAP7, MTHFR, SART1,
AFG3L2, WDR36, PRKDC, CLIP1, STRADA, MAPKAPK5, WAC, NEU1, CYP2R1, FHIP2A, ZNF419, AMT, SRA1, POMGNT2, ZMYM6, FTSJ3, PHOSPHO2, VMA22, CARS1, ACLY, PIGQ, MRPS31, CTBP2, CENPT, TOGARAM1,
RNMT, POMT2, FZD6, ARHGAP42, PYCR1, HBE1, SULT1A2, SEC63, TP53, CPSF4, CCDC47, TENT4A, CENATAC, SYNRG, AP1G1, APH1A, TOMM70, SPAG5, KDM2A, ABCD3, FGD6, DIS3L, ACOT2, TRAP1, AIDA,
TMEM41B, SPATA33, DDX27, LETM1, PALB2, DENND6A, RMDN1, FAM117B, UBE2G1, EBAG9, DNPH1, PLEKHA1, ALKBH8, DNAH14, KRTCAP2, C1orf56, DSCC1, VPS29, IP6K1, CABIN1, ZNF594, SPTSSA, NAGPA, HSD3B7, CLPX,
SCARNA15, IFNA7, CEP20, TSEN15, CDC20, BOD1, KLF10, PARK7, GPS1, GPRASP1, EFNA4, DDX1, MIR939, SAMM50, YJU2B, THRSP, ADAR, ZNF100, NECTIN4, SNW1, ROCK1, S100PBP, TRIP11, INTS7, PTDSS2,
UBE2L3, IAH1, CHD4, RND2, THAP5, INTS13, RAB5C, PLAAT3, GPN3, XPR1, CORO7, MRPL42, ATP5MF, DGAT1, LTV1, TMEM176A, SYNJ2BP, PPM1G, ARG2, AP2S1, ACSF3, IFNGR1, DXO, MLLT6, TAF2,
GAB2, CAB39L, ZBTB10, MAK16, ANKRD13D, SP2, RRN3, NFATC3, KRT37, PRDM2, TNFAIP1, CCNF, CLCC1, MAPKAPK2, RAB22A, DLGAP5, PTGR2, PPIP5K1, DPM1, NUP85, TMED5, WBP2, BRAP, NSMAF, HYOU1,
GINS2, MRGBP, TPD52L1, NCOA5, NOMO2, MT1P3, MTDH, ANKRD52, NUP133, TMEM256, TBC1D32, PNPLA6, TRAFD1, IFT54, SPNS1, PTPN18, ASCC2, GID4, GSS, UNKL, NPEPL1, SNORA20, YTHDF1, N4BP1, EIF3J,
AKAP1, NIPAL2, BCL9, CEP76, NMRAL1, HRAS, ZFYVE21, SMCP, RCOR3, PRG4, HDHD3, TMEM106B, ECSIT, SFI1, PTPN2, COPS7A, BRF2, TAB1, USP31, AIM2, ASH2L, ERI3, NEK2, KBTBD6, GIN1,
CWC25, STAMBPL1, GNRH1, LASP1, BRIP1, FGD3, RPF2, VAT1, ENTPD4, AFF4, FBXO11, KCTD18, H2BC10, HS6ST1, PDP1, PIP4K2B, RHOT1, CNEP1R1, CMBL, PSPH, MRPS10, TTC8, TSLIG1, ZNF707, WBP4,
NAA30, B3GAT3, DHRS13, ZNF107, HARS1, PICALM, ZNF211, EEF1D, EIF2S1, FMO4, RNF141, PSKH1, DAP, ZBTB9, FBXL20, SEC61A1, FDPS, CCT4, FIBP, KIAA0319L, MROH6, ROGDI, FLAD1, PCGF1, ZGPAT,
CROT, KIF3A, UBA3, RFX5, TEPSIN, CHRNB1, CWC27, SMIM19, KANSL1, ACD, ATXN7L3, LUC7L2, PTDSS1, H6PD, FAM177A1, ANKRD49, TNRC6B, PCMTD1, LMAN1, TBCB, GALNT6, NSD3, ADAM15, NCOA7, PTCRA,
ROCK2, LARP4, PGM1, ZNF430, REV3L, SRM, DEXI, FAM20B, COG2, ZNF48, GNPAT, MSANTD4, PROSER1, ANKRD39, NOP14, YWHAZ, SLC20A2, FNBP1L, HNRNPL, MAL2, NDUFB6, HAUS1, MRPS18A, C5orf24, MPDU1,
ZNF776, ALKBH1, BOP1, SEC22C, PCDHB16, BBS4, KIF13B, LAMA5, NBR1, DAP3, SLC39A4, NIPSNAP2, SNORA28, MTG2, EXOC8, ZDHHC5, POLB, NDUFS2, STT3A, KREMEN1, ACOT4, RRP9, UBE2B, APTX, XYLT2,
AP3D1, SSH3, CHTF18, EIF4A3, CCDC90B, RTL10, PPP1CC, CFDP1, HSPA4, TNIP2, CCNDBP1, SELENOH, CEP131, RNF41, PAM16, TNPO3, HAUS3, CHML, NPEPPS, UBE2I, TMEM65, FXR2, SRSF4, FOXJ3, GOLGA4,
BCL10, CKS1B, ZNF93, DYM, PYM1, NDRG3, ILRUN, HOOK2, WDR83OS, SLC38A1, TRIP4, CYP2A7, ARL6IP5, SLC25A32, UTP4, COA3, YTHDF2, NELFA, SCOC, SPG7, FBXO34, SPINT1, CACTIN, DDX52, RRP36,
CRYBG1, DECR1, NIPSNAP3A, C1orf52, C1orf50, PARP3, HOXB5, TP53RK, MCCC2, MRPS34, HLA-DPA1, ELMO2, SLC30A7, TMF1, COPS4, ZNF292, KIAA0513, VTI1B, FAF2, DENND10, WDR59, DNAL4, MRPL50, TANC2, ATP5IF1,
ATOSA, DHX16, PTK2, ANKFY1, ZNF468, COG6, LRRFIP2, RPL5, DGCR6L, ATAD3A, KIFC2, RBM5, LILRP2, VPS26A, PRR14, PA2G4, PALS1, JAK1, VEGFB, GCAT, PTPRF, COQ7, NFAT5, TMCC1, FAU,
MAN2A1, CDH1, MTMR3, ZNF106, C17orf58, TAP1, ZNF136, GPHN, SH2B1, PUF60, ZNF233, ZNF549, ZMYM4, PCDHB9, NGRN, ZNF598, SNU13, MARK3, SEC23B, ACBD6, MORF4L2, FBXL16, SHOC2, MRPS28, NAA10,
ANKS3, GIMAP8, COX8A, MACIR, NDUFB9, PPM1E, PHLPP2, SMG5, AP2M1, KCTD11, EIF2B2, PJA2, FLVCR1, PAK1IP1, UBR2, ZNF610, FAM193A, NARS2, KICS2, CERS4, MUC1, ARL6IP1, ABCC1, CDYL, YEATS4,
SRP9, SSNA1, SMPD4, PSMC5, GCLM, SETDB1, GOSR1, SNORA48, PIK3C2B, IPO7, VPS25, FOXP4, TK1, PNMT, MGME1, GRK6, TRIAP1, SEMA4C, RALA
